# X-linked recessive hypophosphatemic rickets

Organism: Mus musculus
Source: Alliance of Genome Resources disease annotations
Evidence codes: IEA electronic annotation

A rickets that has material basis in mutation in the CLCN5 gene on chromosome Xp11.22.

Associated genes (1):
- Clcn5 (chloride channel, voltage-sensitive 5): implicated via orthology, IEA based on CLCN5 (Hsa)

Identifier: DOID:0080353
Parent terms: is a X-linked recessive disease; is a Familial Hypophosphatemic Rickets
